Organism: Homo sapiens
Source: ENCORI (starBase), predicted sites supported by Argonaute CLIP-seq

Targets (924):
AAGAB, ABL2, ABLIM1, AC009879.3, AC019117.1, AC132217.2, AC231657.3, AC244197.3, ACAD9, ACADM, ACLY, ACSL4, ACVR2B, ADAM9, ADAR, ADCY6, ADGRA2, ADGRL4, AEBP2, AFAP1L1, AFTPH, AGO1, AGO2, AGRN, AGTPBP1,
AHNAK, AHR, AHRR, AK2, AK3, AK5, AKAP12, AKAP9, AKTIP, AL031708.1, ALDH5A1, ALPK3, AMMECR1L, ANAPC1, ANGPTL4, ANK2, ANKRD11, ANKRD44, ANKRD52, ANXA5, AP1AR, AP1S2, AP2M1, APPBP2, AR,
ARF3, ARF6, ARFGEF1, ARFIP2, ARHGAP12, ARHGAP18, ARHGDIA, ARID3A, ARL13B, ARL5B, ARL6IP1, ARPC1A, ARPC4, ARPC5, ARPP19, ARRDC3, ARRDC4, ASH1L, ASNS, ATL1, ATOX1, ATP13A3, ATP2A2, ATP2B1, ATP6AP1,
ATP6V1A, B3GNT2, BACE1, BAG4, BAZ2A, BEND6, BICC1, BICD1, BICD2, BLOC1S5-TXNDC5, BMP2K, BNIP3L, BPNT2, BPTF, BRAF, BRAT1, BRPF3, BTBD3, C11orf24, C11orf58, C17orf58, C1S, C2CD2, CA13, CA2,
CACUL1, CALD1, CALM1, CALU, CAMKK2, CAMSAP2, CAP1, CAPN15, CASC3, CAV2, CAVIN1, CBFA2T3, CBX6, CCDC117, CCDC86, CCN2, CCNI, CCNT1, CCP110, CCT3, CCT6A, CD2AP, CD44, CD69, CDC42EP1,
CDIPT, CDK5R1, CDK6, CDK8, CDS2, CDYL2, CEACAM1, CELF1, CELF2, CELF5, CENPF, CEP85L, CERS2, CFL1, CGGBP1, CHD2, CHRNB2, CHST3, CHTF8, CKAP4, CLDN12, CLDN3, CLPB, CMPK1, CNKSR2,
CNN2, CNNM2, CNP, CNTNAP1, COBLL1, COL1A1, COL21A1, COL4A1, COL5A2, COL6A1, COL6A3, COL8A1, COPS3, COQ9, CORO1C, CPD, CREB3L1, CREB5, CRKL, CSNK1G3, CSRP1, CTDSP2, CTHRC1, CTIF, CTNNA1,
CTSB, CTTNBP2NL, CUL4B, CXCL12, CXCR4, CYB5A, DAG1, DBNL, DCAF13, DCLRE1B, DCUN1D4, DDHD2, DDIT4, DDX19A, DDX3X, DDX5, DDX6, DERPC, DHX30, DLST, DNAAF9, DNAJB1, DNAJB14, DNAJC30, DNAJC5,
DNMBP, DOCK3, DOT1L, DST, DSTYK, DUSP1, DUSP5, DUSP7, DYNC1LI2, DYNLT3, E2F3, E2F7, EBF3, EDEM1, EEA1, EEIG2, EFEMP1, EGFR, EHD1, EIF4A1, EIF4A2, EIF4B, ELAPOR1, ELAVL1, ELF3,
ELOVL1, ELOVL7, EMP2, ENO1, ENPP5, ENSA, ENTPD7, ENTR1, EPB41L2, EPB41L5, EPHA4, EPHB4, EPS15, ERG28, ERP29, ESYT1, ETV1, EVI5, EZH2, FADS1, FADS2, FAF2, FAM117A, FAM13A, FAM168B,
FAM193B, FAM3C, FAT3, FBN1, FBN2, FBXL18, FBXL19, FBXO21, FBXO31, FBXO46, FBXW2, FCHSD2, FCSK, FGFR1, FHIP2A, FIGNL2, FJX1, FLCN, FLI1, FLVCR1, FMOD, FMR1, FN1, FNDC3A, FNDC3B,
FOS, FOXC1, FOXK2, FOXP4, FRMD8, FRS2, FST, FTL, FURIN, FUT4, FXR2, FYCO1, G6PC2, GABARAPL1, GALNT1, GANAB, GARNL3, GASK1B, GATA2, GCLC, GDAP1, GDF11, GDI1, GDI2, GGA2,
GIGYF1, GLIPR2, GLS, GLYR1, GNA13, GNAS, GNB4, GOLGA3, GOLGB1, GOLM2, GPM6A, GPR107, GPRC5B, GPX1, GPX7, GPX8, GRB10, GRB2, GTF2F1, GXYLT1, GYS1, H2AZ2, HCN2, HEXIM1, HIC1,
HIC2, HIVEP1, HIVEP2, HLF, HMGA2, HMGCR, HMGN1, HOXA9, HOXB8, HOXD1, HPCAL1, HSP90AA1, HYOU1, IDH1, IDS, IGF1R, IGF2, IGF2BP2, IKZF2, IL1R1, IL6ST, ILF2, ILRUN, INSR, IP6K2,
IPO9, IPPK, IRF4, ISG20L2, ITGA3, ITGB8, ITPRIPL2, JAK1, JMJD1C, JPT2, JUN, JUP, KATNAL1, KAZN, KCNB1, KCND3, KCNIP1, KCTD15, KDM2A, KDM5A, KHNYN, KIAA0232, KIAA1549, KIF1A, KIF21A,
KIF3B, KIF3C, KLF10, KLHL42, KMT2A, KMT2C, KMT2E, KPNA6, KRABD5, LARP1, LARP4B, LASP1, LCLAT1, LDB2, LDLR, LDLRAP1, LDOC1, LEMD3, LEPROTL1, LETMD1, LGI3, LHFPL2, LIMD2, LIN28B, LIN7C,
LPAR3, LPGAT1, LPIN2, LPL, LPP, LRATD2, LRIG3, LRP1B, LRRC58, LRRFIP1, LYPLA1, LZTS2, MAEA, MAFG, MAN1A2, MANBAL, MANEA, MAP1A, MAP1B, MAP3K11, MAP3K2, MAP3K3, MAP3K9, MAPK14, MAPRE1,
MARCKS, MAT2B, MAX, MBNL1, MBTD1, MCFD2, MCL1, ME1, MECOM, MED12L, MED8, MEN1, MEST, MET, MEX3A, MGA, MGAT4A, MGAT5, MIER1, MIER3, MIGA1, MKI67, MKLN1, MLLT1, MMGT1,
MOB3A, MOSMO, MREG, MRFAP1, MRPL19, MRPL34, MRPL35, MRPL49, MRRF, MRTFB, MSANTD4, MSH6, MSN, MTA1, MTCL2, MTPN, MTURN, MTX3, MYH9, MYO1B, MYO9B, MYOF, NAA40, NADK, NCALD,
NCEH1, NCOA2, NCOA4, NCOR2, NDUFAB1, NEBL, NEDD4, NEDD9, NELFA, NEMP1, NFAT5, NFIA, NGDN, NID2, NIPA1, NIPA2, NLE1, NLK, NME4, NOTCH2, NPAT, NPEPPS, NPTX1, NR1D2, NR2F2,
NR3C1, NR6A1, NRP1, NSD2, NUP153, ONECUT2, ORC5, OS9, OSBPL11, OTUD5, P3H4, PAFAH1B1, PAIP2, PALLD, PALM2AKAP2, PAM, PANK3, PAPSS2, PARM1, PARVA, PAWR, PCDH10, PCDHGA1, PCDHGA10, PCDHGA11,
PCDHGA12, PCDHGA2, PCDHGA3, PCDHGA4, PCDHGA5, PCDHGA6, PCDHGA7, PCDHGA8, PCDHGA9, PCDHGB1, PCDHGB2, PCDHGB3, PCDHGB4, PCDHGB5, PCDHGB6, PCDHGB7, PCDHGC3, PCDHGC4, PCDHGC5, PCNP, PDCD4, PDCD6-AHRR, PDE2A, PDE8A, PDK3,
PDXP, PEAK1, PEG10, PFDN2, PFKFB2, PFKL, PFN2, PGK1, PGM2L1, PIGO, PIK3C2A, PIK3R3, PIKFYVE, PIP4K2B, PIP5K1C, PITPNB, PKP4, PLEKHA1, PLEKHA8, PLSCR4, PLXNA2, PNMA8A, PNP, PODXL, POGLUT1,
POLH, POLR2A, POU2F1, PPIB, PPM1D, PPM1H, PPME1, PPP1R12C, PPP1R8, PPP2CB, PPP2R1B, PPP2R2D, PPP4R1, PPT1, PRAF2, PRDM1, PRDM6, PRDX6, PREX1, PRKACB, PRKCB, PROSER3, PROX1, PRTG, PSD3,
PSME4, PTBP1, PTBP2, PTBP3, PTGFRN, PTK2, PTMA, PTPMT1, PTPN11, PTPN3, PTPRD, PTPRE, PTPRK, PTPRZ1, PURB, PXDN, QKI, RAB22A, RAB30, RAB34, RAB39B, RAB3C, RAB40C, RAB5C, RAB6A,
RAB9A, RAC1, RAI14, RALGAPB, RANBP2, RANBP6, RAPH1, RARG, RBIS, RBM15B, RBM26, RBM39, RBM4B, RBMS1, RBMX, RBPJ, RCE1, RDH10, RETREG1, RFFL, RFTN1, RFWD3, RGS3, RHEB, RHOA,
RIC1, RICTOR, RIMOC1, RIMS2, RMI2, RMND5A, RND3, RNF38, RNF4, RNF44, RO60, ROBO1, RPL13A, RPS6KA3, RRP15, RSRP1, S1PR2, S1PR3, SACM1L, SCARB2, SCG2, SCN2B, SCOC, SCP2, SDC1,
SEC61B, SEC62, SELENOF, SELENOI, SELENOT, SENP1, SENP3-EIF4A1, SENP5, SEPTIN11, SEPTIN7, SEPTIN8, SEPTIN9, SERBP1, SERPIND1, SERPINH1, SESN3, SF3A3, SF3B1, SF3B4, SFPQ, SFXN5, SGCB, SGK1, SGPL1, SGTB,
SH3GL1, SH3GL2, SH3GL3, SH3PXD2B, SHISA5, SIPA1L3, SLC12A5, SLC16A6, SLC23A2, SLC25A36, SLC25A39, SLC25A42, SLC26A2, SLC2A13, SLC30A9, SLC31A2, SLC35E1, SLC35F5, SLC35F6, SLC38A2, SLC39A6, SLC39A8, SLC5A3, SLC6A1, SLC6A6,
SLC7A2, SMAD1, SMAD5, SMAP2, SMARCA2, SMARCD1, SMC6, SMCHD1, SMCR8, SMIM14, SMURF2, SNAP25, SNRK, SNRNP200, SNX1, SNX27, SNX30, SORBS3, SOX4, SP1, SP3, SPAG5, SPOCK1, SPOPL, SPRED2,
SPRTN, SPTBN1, SPTLC1, SRPK1, SRRM4, SRSF10, SRSF3, SRSF6, STAU2, STC1, STIMATE, STK35, STK4, STMN4, STOM, SUDS3, SULF1, SUMO1, SUMO4, SUPT16H, SURF4, SV2A, SYAP1, SYNE3, SYNGR3,
SYNRG, SYT1, TAF1C, TAGLN2, TAOK1, TAX1BP1, TBC1D4, TBK1, TBL1X, TBPL1, TEAD1, TEDC2, TENT2, TENT5A, TET2, TFG, TGFBR1, TGIF2, TGOLN2, THBS2, THRAP3, THUMPD3, TIMM50, TIPARP, TM4SF1,
TM9SF3, TMBIM6, TMEM123, TMEM129, TMEM138, TMEM158, TMEM167A, TMEM245, TMEM33, TMEM87B, TMEM8B, TNFRSF10B, TNFRSF10D, TNRC6A, TNRC6B, TNRC6C, TOB2, TOR1AIP2, TPBG, TPD52, TPM3, TPM4, TPRN, TRAM2, TRIM14,
TRIM23, TRIM33, TRIM35, TRIM56, TRIQK, TRMT6, TSPAN14, TTC3, TTLL7, TTN, TTPAL, TTYH3, TULP4, TXLNA, TXNDC5, U2AF1, UAP1, UBA2, UBE2D2, UBE2E2, UBE2K, UBE2Q1, UBE2Z, UBFD1, UBN2,
UBQLN1, UBR7, UBTD1, UBTD2, UBXN7, UGGT1, UNC119B, UNC13A, UNC80, UNKL, UQCRB, USP22, USP38, USP42, USP9X, VAMP2, VANGL1, VAPB, VDAC3, VIRMA, VPS54, VXN, WASF2, WBP2, WDR82,
WIPF2, WLS, WNT5A, WTAP, XPO1, YES1, YIPF4, YPEL2, YRDC, YTHDF3, Z83844.2, ZBED6, ZBTB10, ZBTB16, ZBTB35, ZBTB38, ZBTB7B, ZBTB8A, ZC3H11A, ZC3H12C, ZC3H14, ZC3H7A, ZCCHC3, ZDHHC17, ZFHX2,
ZFHX3, ZFP28, ZFYVE9, ZHX3, ZKSCAN1, ZNF146, ZNF207, ZNF217, ZNF236, ZNF260, ZNF263, ZNF264, ZNF320, ZNF322, ZNF365, ZNF385A, ZNF441, ZNF445, ZNF638, ZNF710, ZNF721, ZNF81, ZNHIT1, ZNRF3

microRNA: hsa-miR-133a-3p
